regulation of dopamine secretion
Xenopus tropicalis, Gene Ontology annotations

Any process that modulates the frequency, rate or extent of the regulated release of dopamine.

Identifier: GO:0014059
Parent terms: is a regulation of catecholamine secretion
Regulates: regulates dopamine secretion
Aspect: biological process
Evidence codes: IBA biological aspect of ancestor; IEA electronic annotation

Genes annotated directly (3):
- drd4 (dopamine receptor D4): involved in, IBA
- drd2 (dopamine receptor D2): involved in, IBA
- snca (synuclein alpha): acts upstream of or within, IEA
